Organism: Rattus norvegicus
Source: Wikipathways, Enrichment Map gene sets

Genes (41):
Mdm2, Aldh1a1, Cyp2j3, Ido1, Cyp1a1, Cyp2a2, Aldh2, Cyp2j4, Asmt, Haao, Cyp7b1, Cyp2f4, Tph1, Hsd17b10, Acad10, Cyp2d2, Prmt1, Gcdh, Acmsd, Aadat, Cyp1b1, Cyp4f1, Dhcr24, Ddc, Cyp2b15,
Aldh9a1, Echs1, Aldh3a2, Wars1, Cat, Ube3a, Kynu, Tdo2, Inmt, Ogdh, Afmid, Cyp2e1, Aanat, Aoc1, Cyp2a1, Hadh

Pathway: Tryptophan metabolism
Identifier: WP270
